Compound: PROPIDIUM
Species: Homo sapiens
Database: DSigDB
Evidence: ChEMBL activity

Targets (13):
- RUNX1 (RUNX family transcription factor 1): Potency 1117.5 nM
- EHMT2 (euchromatic histone lysine methyltransferase 2): Potency 5011.9 nM
- CYP1A2 (cytochrome P450 family 1 subfamily A member 2): AC50 12589.2 nM
- CYP3A4 (cytochrome P450 family 3 subfamily A member 4): AC50 15848.9 nM; Potency 15848.9 nM
- CBFB (core-binding factor subunit beta): Potency 1117.5 nM
- RECQL (RecQ like helicase): Potency 35481.3 nM; Potency 11220.2 nM
- KMT2A (lysine methyltransferase 2A): Potency 12589.3 nM
- BLM (BLM RecQ like helicase): Potency 5011.9 nM
- CYP2D6 (cytochrome P450 family 2 subfamily D member 6 (gene/pseudogene)): AC50 6309.57 nM; Potency 6309.6 nM
- THRB (thyroid hormone receptor beta): Potency 44668.4 nM
- MAPT (microtubule associated protein tau): Potency 6309.6 nM; Potency 1258.9 nM
- MEN1 (menin 1): Potency 12589.3 nM
- CYP2C19 (cytochrome P450 family 2 subfamily C member 19): AC50 1584.89 nM; Potency 1584.9 nM
